# Leber congenital amaurosis 10

Organism: Xenopus tropicalis
Source: Alliance of Genome Resources disease annotations
Evidence codes: IEA electronic annotation

A Leber congenital amaurosis that is characterized by severe infantile-onset cone-rod dystrophy with high hyperopia and severe ERG abnormalities and has material basis in mutation in the CEP290 gene on chromosome 12q21.32.

Associated genes (1):
- cep290 (centrosomal protein 290): implicated via orthology, IEA based on CEP290 (Hsa), Cep290 (Mmu)

Identifier: DOID:0110291
Synonyms: LCA10
Parent terms: is a monogenic disease; is a Leber congenital amaurosis
